Organism: Gallus gallus
Source: Gene Ontology annotations
Aspect: cellular component
Evidence codes: IBA biological aspect of ancestor

Genes annotated directly (1):
- PSMC3IP (PSMC3 interacting protein): part of, IBA

GO term: DNA recombinase auxiliary factor complex
A protein complex that binds to a recombinase and incrseases its activity.
Identifier: GO:0120231
Synonyms: DNA recombinase accessory factor complex; DNA recombinase activator complex
Parent terms: is a enzyme activator complex
